Set: abnormality of the 2nd finger
Species: Homo sapiens
Database: Harmonizome dataset HPO Gene-Disease Associations
Description: An anomaly of the second finger, also known as the index finger. (Human Phenotype Ontology, HP_0004100)
Link: http://compbio.charite.de/hpoweb/showterm?id=HP:0004100
Set type: phenotype
Association: gene-phenotype associations by mapping disease genes to disease phenotypes
Measurement: association by data aggregation

Genes (12):
MYCN, RUNX2, BMPR1B, COL2A1, FGFR2, BMP2, FLNA, TWIST1, HOXA13, IHH, IRX5, GDF5
